beta-aspartyl-peptidase activity
Xenopus tropicalis, Gene Ontology annotations

Catalysis of the cleavage of a beta-linked aspartic residue from the N-terminus of a polypeptide.

Identifier: GO:0008798
Parent terms: is a omega peptidase activity; is a threonine-type peptidase activity
Aspect: molecular function
Evidence codes: IBA biological aspect of ancestor; IEA electronic annotation

Genes annotated directly (2):
- asrgl1 (asparaginase like 1): enables, IEA; IBA
- LOC100486129 (isoaspartyl peptidase/L-asparaginase): enables, IEA
